GO term: adenylate cyclase binding
Species: Mus musculus
Database: Gene Ontology annotations
Description: Binding to an adenylate cyclase.
Identifier: GO:0008179
Synonyms: adenylyl cyclase binding
Parent terms: is a enzyme binding
Aspect: molecular function
Evidence codes: IBA biological aspect of ancestor; IDA direct assay; IEA electronic annotation; IPI physical interaction; ISO sequence orthology

Genes annotated directly (11):
- Adcy2 (adenylate cyclase 2): enables, IPI with Adcy5 PMID:18164588; ISO; IEA
- Adcy5 (adenylate cyclase 5): enables, IPI with UniProtKB:Q80TL1 PMID:18164588
- Adrb2 (adrenergic receptor, beta 2): enables, IDA PMID:12297500
- Akap5 (A kinase anchor protein 5): enables, IPI with PR:Q01341 (occurs in acinar cell; occurs in parotid gland; has input PR:Q01341) PMID:20164376; IEA; IBA; ISO
- Akap6 (A kinase anchor protein 6): enables, IPI with Adcy5 (occurs in heart; has input Adcy5) PMID:19574217; ISO
- Calm1 (calmodulin 1): enables, IEA
- Calm2 (calmodulin 2): enables, IEA; ISO
- Calm3 (calmodulin 3): enables, IEA; ISO
- Cap1 (cyclase associated actin cytoskeleton regulatory protein 1): enables, IBA
- Cap2 (cyclase associated actin cytoskeleton regulatory protein 2): enables, IBA
- Rps23rg1 (ribosomal protein S23, retrogene 1): enables, IDA PMID:19914182; IDA PMID:20650958

Genes annotated directly: enables, ISO (5):
- Gria1 (glutamate receptor, ionotropic, AMPA1 (alpha 1))
- Raf1 (Raf1 proto-oncogene, serine/threonine kinase)
- Akap12 (A kinase anchor protein 12)
- Chrna7 (cholinergic receptor, nicotinic, alpha polypeptide 7)
- Adcyap1r1 (adenylate cyclase activating polypeptide 1 receptor 1)
